# PAFAH1B1

Organism: Homo sapiens
Source: miEAA, NPInter mature

microRNAs (261):
hsa-miR-3164, hsa-miR-4306, hsa-miR-301b-3p, hsa-miR-1322, hsa-miR-1285-3p, hsa-miR-519a-3p, hsa-miR-205-5p, hsa-miR-494-3p, hsa-miR-3168, hsa-miR-3180-3p, hsa-miR-148a-3p, hsa-miR-27b-3p, hsa-miR-422a, hsa-miR-5688, hsa-miR-512-3p, hsa-miR-301a-3p, hsa-miR-517b-3p, hsa-miR-499a-3p, hsa-miR-635, hsa-miR-1302, hsa-miR-26a-2-3p, hsa-miR-10a-3p, hsa-miR-3123, hsa-miR-3174, hsa-miR-1270,
hsa-miR-378b, hsa-miR-1321, hsa-miR-1468-5p, hsa-miR-4291, hsa-miR-297, hsa-miR-466, hsa-miR-101-3p, hsa-miR-373-3p, hsa-miR-520d-3p, hsa-miR-452-3p, hsa-miR-20a-3p, hsa-miR-767-3p, hsa-miR-382-3p, hsa-miR-34c-3p, hsa-miR-106a-3p, hsa-miR-545-3p, hsa-miR-4269, hsa-miR-4316, hsa-miR-936, hsa-miR-99a-3p, hsa-miR-576-3p, hsa-miR-214-3p, hsa-miR-3120-3p, hsa-miR-620, hsa-miR-183-3p,
hsa-miR-519c-3p, hsa-miR-761, hsa-miR-93-3p, hsa-miR-567, hsa-miR-1976, hsa-miR-106b-3p, hsa-miR-200a-3p, hsa-miR-654-3p, hsa-miR-19b-2-5p, hsa-miR-19b-1-5p, hsa-miR-148b-3p, hsa-miR-498-5p, hsa-miR-423-3p, hsa-miR-130b-3p, hsa-miR-497-3p, hsa-miR-125a-3p, hsa-miR-1304-5p, hsa-miR-593-3p, hsa-miR-1827, hsa-miR-15a-3p, hsa-miR-519d-3p, hsa-miR-888-3p, hsa-miR-922, hsa-miR-1205, hsa-miR-218-1-3p,
hsa-miR-3074-3p, hsa-miR-3125, hsa-miR-3175, hsa-miR-3118, hsa-miR-339-3p, hsa-miR-181a-3p, hsa-miR-1245a, hsa-miR-570-3p, hsa-miR-3166, hsa-miR-223-3p, hsa-miR-3163, hsa-miR-3150a-3p, hsa-miR-15b-3p, hsa-miR-141-3p, hsa-miR-199a-3p, hsa-miR-29b-2-5p, hsa-miR-380-3p, hsa-miR-188-3p, hsa-miR-326, hsa-miR-378c, hsa-miR-369-3p, hsa-miR-4289, hsa-miR-548u, hsa-miR-296-3p, hsa-miR-338-3p,
hsa-miR-613, hsa-miR-483-3p, hsa-miR-218-2-3p, hsa-miR-3065-3p, hsa-miR-3171, hsa-miR-4267, hsa-miR-640, hsa-miR-670-3p, hsa-miR-181d-5p, hsa-miR-524-3p, hsa-miR-3149, hsa-miR-532-3p, hsa-miR-4302, hsa-miR-653-5p, hsa-miR-29a-3p, hsa-miR-146b-3p, hsa-miR-583, hsa-miR-154-3p, hsa-miR-3121-3p, hsa-miR-205-3p, hsa-miR-586, hsa-miR-610, hsa-miR-664a-3p, hsa-miR-3184-3p, hsa-miR-33b-3p,
hsa-miR-548t-5p, hsa-miR-485-3p, hsa-miR-516a-3p, hsa-miR-20b-3p, hsa-miR-579-3p, hsa-miR-19a-3p, hsa-miR-639, hsa-miR-215-5p, hsa-miR-152-3p, hsa-miR-136-3p, hsa-miR-891b, hsa-miR-134-5p, hsa-miR-185-3p, hsa-miR-4500, hsa-miR-21-3p, hsa-miR-605-5p, hsa-miR-520a-3p, hsa-miR-4298, hsa-miR-526b-3p, hsa-miR-4458, hsa-miR-411-3p, hsa-miR-890, hsa-miR-4273, hsa-miR-551b-3p, hsa-miR-224-3p,
hsa-miR-1324, hsa-miR-3666, hsa-miR-379-3p, hsa-miR-361-3p, hsa-miR-4253, hsa-miR-1231, hsa-miR-1323, hsa-miR-124-3p, hsa-miR-300, hsa-miR-4320, hsa-miR-548o-3p, hsa-miR-129-2-3p, hsa-miR-421, hsa-miR-1909-3p, hsa-miR-3157-5p, hsa-miR-522-3p, hsa-miR-147a, hsa-miR-892b, hsa-miR-181c-3p, hsa-miR-708-3p, hsa-miR-933, hsa-miR-513a-3p, hsa-miR-616-3p, hsa-miR-10b-3p, hsa-miR-132-3p,
hsa-miR-18b-3p, hsa-miR-6504-3p, hsa-miR-600, hsa-miR-500a-3p, hsa-miR-633, hsa-miR-548f-3p, hsa-miR-92a-1-5p, hsa-miR-130a-3p, hsa-miR-603, hsa-miR-548n, hsa-miR-587, hsa-miR-17-3p, hsa-miR-1252-5p, hsa-miR-516b-3p, hsa-miR-3184-5p, hsa-miR-16-2-3p, hsa-miR-138-1-3p, hsa-miR-4271, hsa-miR-302a-3p, hsa-miR-423-5p, hsa-miR-4319, hsa-miR-658, hsa-miR-29a-5p, hsa-miR-544a, hsa-miR-29c-3p,
hsa-miR-378a-3p, hsa-miR-657, hsa-miR-100-5p, hsa-miR-433-3p, hsa-miR-212-5p, hsa-miR-26b-3p, hsa-miR-4262, hsa-miR-623, hsa-miR-16-1-3p, hsa-miR-32-3p, hsa-miR-744-3p, hsa-miR-99b-3p, hsa-miR-934, hsa-miR-519b-3p, hsa-miR-6838-5p, hsa-miR-144-3p, hsa-miR-206, hsa-miR-4314, hsa-miR-1286, hsa-miR-381-3p, hsa-miR-2355-5p, hsa-miR-488-3p, hsa-miR-187-3p, hsa-miR-495-3p, hsa-miR-506-3p,
hsa-miR-765, hsa-miR-599, hsa-miR-493-3p, hsa-miR-759, hsa-miR-448, hsa-miR-150-3p, hsa-miR-2116-3p, hsa-miR-491-3p, hsa-miR-490-3p, hsa-miR-194-5p, hsa-miR-3143, hsa-miR-4644, hsa-miR-1265, hsa-miR-612, hsa-miR-424-3p, hsa-miR-1-3p, hsa-miR-1288-3p, hsa-miR-425-3p, hsa-miR-376c-3p, hsa-miR-149-3p, hsa-miR-377-3p, hsa-miR-195-3p, hsa-miR-200b-3p, hsa-miR-590-3p, hsa-miR-192-3p,
hsa-miR-330-3p, hsa-miR-199b-3p, hsa-miR-129-1-3p, hsa-miR-125b-1-3p, hsa-miR-140-3p, hsa-miR-4295, hsa-miR-450b-3p, hsa-miR-3148, hsa-miR-525-3p, hsa-miR-181b-5p, hsa-miR-454-3p
